# hyperglycemia

Organism: Mus musculus
Source: Rat Genome Database disease ontology annotations
Evidence codes: EXP inferred from experiment; IAGP association of genotype and phenotype; IDA direct assay; IEP expression pattern; IMP mutant phenotype; ISO sequence orthology

Abnormally high BLOOD GLUCOSE level.

Genes annotated directly (99):
- Ptch1 (patched 1): ISO PMID:16804411
- Gata6 (GATA binding protein 6): ISO from ClinVar PMID:25741868
- Hmga1 (high mobility group AT-hook 1): ISO from CTD PMID:23512162
- Hcrtr2 (hypocretin (orexin) receptor 2): treatment, ISO PMID:12217430
- Lep (leptin): ISO from CTD PMID:19716478
- Irs2 (insulin receptor substrate 2): ISO from CTD PMID:20028942
- Prkcz (protein kinase C, zeta): ISO PMID:12960081
- Cd40 (CD40 antigen): ISO from CTD PMID:29035695
- Ccl2 (C-C motif chemokine ligand 2): ISO from CTD PMID:29035695
- Tshb (thyroid stimulating hormone, beta subunit): ISO PMID:7956715
- Itgav (integrin alpha V): ISO PMID:11848444
- Nqo1 (NAD(P)H dehydrogenase, quinone 1): ISO from CTD PMID:23458895
- Pon1 (paraoxonase 1): treatment, ISO PMID:23267397
- Pck1 (phosphoenolpyruvate carboxykinase 1, cytosolic): IMP PMID:16271515
- Prnp (prion protein): ISO PMID:17146448
- Adm (adrenomedullin): ISO from CTD PMID:33491863
- Pklr (pyruvate kinase liver and red blood cell): ISO PMID:8605225
- Ccl11 (C-C motif chemokine ligand 11): ISO PMID:20841614 | treatment, ISO PMID:23893332
- Prkar1a (protein kinase, cAMP dependent regulatory, type I, alpha): ISO from CTD PMID:29367455
- Ins2 (insulin II): EXP from CTD PMID:18056790; ISO from CTD PMID:8660453
- Cd163 (CD163 antigen): ISO from CTD PMID:29035695
- Sim1 (single-minded family bHLH transcription factor 1): ISO from CTD PMID:18056790
- Drd1 (dopamine receptor D1): ISO PMID:20339101
- Glp1r (glucagon-like peptide 1 receptor): ISO PMID:15879053
- Pdx1 (pancreatic and duodenal homeobox 1): IDA PMID:19245309; IMP PMID:16983179; ISO PMID:10512364; 2 more
- Il1b (interleukin 1 beta): ISO PMID:17047293
- Hspd1 (heat shock protein 1 (chaperonin)): ISO PMID:15961182
- Cnr2 (cannabinoid receptor 2): ISO from CTD PMID:32365865
- Fbn1 (fibrillin 1): ISO from CTD PMID:20836762
- Prdx4 (peroxiredoxin 4): ISO from CTD PMID:20446767
- Gip (gastric inhibitory polypeptide): ISO PMID:19174495
- Ppargc1a (peroxisome proliferative activated receptor, gamma, coactivator 1 alpha): ISO PMID:19367030; ISO PMID:22922125 | treatment, IDA PMID:23499865
- Hcrt (hypocretin): treatment, ISO PMID:12217430
- Neurod1 (neurogenic differentiation 1): ISO PMID:18811724
- Cyp2c65 (cytochrome P450, family 2, subfamily c, polypeptide 65): ISO PMID:17597710
- Cyp11a1 (cytochrome P450, family 11, subfamily a, polypeptide 1): ISO PMID:18353182
- Sod1 (superoxide dismutase 1, soluble): treatment, ISO PMID:17272778
- Ptgs2 (prostaglandin-endoperoxide synthase 2): ISO from CTD PMID:14514642
- Gck (glucokinase): ISO from ClinVar PMID:10426385; ISO from CTD PMID:18056790 | treatment, IDA PMID:21937665
- Gpr55 (G protein-coupled receptor 55): ISO from CTD PMID:30148676
- Insr (insulin receptor): ISO from CTD PMID:18056790
- Adipor1 (adiponectin receptor 1): ISO PMID:16326833
- Mir155 (microRNA 155): IMP PMID:27711113
- Ins1 (insulin I): EXP from CTD PMID:26887929
- Clcnkb (chloride channel, voltage-sensitive Kb): ISO from ClinVar PMID:17185149
- Cbl (Cbl proto-oncogene): ISO PMID:16644676
- Hnf4a (hepatic nuclear factor 4, alpha): ISO from ClinVar PMID:10768098
- Itgam (integrin alpha M): ISO PMID:23686079; ISO from CTD PMID:29035695
- Il1a (interleukin 1 alpha): ISO PMID:18211631
- Sdc1 (syndecan 1): ISO PMID:16810465
- Ldha (lactate dehydrogenase A): ISO PMID:12438314
- Hnf1a (HNF1 homeobox A): ISO from ClinVar PMID:15657605; ISO from CTD PMID:29753610
- Avp (arginine vasopressin): ISO PMID:16497839
- Neurog3 (neurogenin 3): IDA PMID:17239820
- Il1rn (interleukin 1 receptor antagonist): ISO PMID:12679866
- Sp1 (trans-acting transcription factor 1): ISO from CTD PMID:11696579
- Mgrn1 (mahogunin, ring finger 1): IAGP PMID:16638826
- Cntf (ciliary neurotrophic factor): ISO PMID:1571789
- F2 (coagulation factor II): ISO PMID:18487475
- Cog7 (component of oligomeric golgi complex 7): ISO from ClinVar PMID:21811164
- a (nonagouti): EXP from CTD PMID:25620042
- Hrh3 (histamine receptor H3): ISO PMID:11684344
- Pla2g4a (phospholipase A2, group IVA (cytosolic, calcium-dependent)): ISO PMID:7635966
- Gcg (glucagon): ISO from CTD PMID:18669601
- Tert (telomerase reverse transcriptase): ISO from CTD PMID:39265716
- Adipoq (adiponectin, C1Q and collagen domain containing): ISO from CTD PMID:29991592
- F7 (coagulation factor VII): ISO PMID:3240844
- Hsd11b1 (hydroxysteroid 11-beta dehydrogenase 1): ISO from CTD PMID:14697232
- Lepr (leptin receptor): ISO from CTD PMID:15093691; ISO PMID:26537785
- Map2k1 (mitogen-activated protein kinase kinase 1): ISO from ClinVar PMID:25741868
- Zc3h10 (zinc finger CCCH type containing 10): ISO from CTD PMID:31775033
- Hspg2 (perlecan (heparan sulfate proteoglycan 2)): ISO PMID:15056491
- Casp8 (caspase 8): IEP PMID:19194987
- Parp1 (poly (ADP-ribose) polymerase family, member 1): susceptibility, IMP PMID:10077636
- Il6 (interleukin 6): ISO PMID:18608123; ISO PMID:18752089; ISO from CTD PMID:29035695
- Ager (advanced glycosylation end product-specific receptor): ISO from CTD PMID:24036142
- Nfe2l2 (nuclear factor, erythroid derived 2, like 2): ISO from CTD PMID:20086057
- Trf (transferrin): susceptibility, ISO PMID:16936158
- Adrb1 (adrenergic receptor, beta 1): ISO PMID:21831645
- Gpx1 (glutathione peroxidase 1): ISO from CTD PMID:15184668 | treatment, ISO PMID:19819955
- Ca5a (carbonic anhydrase 5A): ISO from ClinVar PMID:25741868
- Htr2a (5-hydroxytryptamine (serotonin) receptor 2A): ISO PMID:9128844
- Epas1 (endothelial PAS domain protein 1): ISO PMID:17914354
- Cacna1e (calcium channel, voltage-dependent, R type, alpha 1E subunit): IMP PMID:11735114
- Ada (adenosine deaminase): ISO PMID:12472193
- Akr1b1 (aldo-keto reductase family 1 member B): ISO PMID:17211565
- Klf11 (Kruppel-like transcription factor 11): ISO from ClinVar PMID:25741868
- Nos3 (nitric oxide synthase 3, endothelial cell): ISO from CTD PMID:11696579
- Col3a1 (collagen, type III, alpha 1): ISO from CTD PMID:20836762
- Gipr (gastric inhibitory polypeptide receptor): IMP PMID:10611300; ISO PMID:17505054
- Icam1 (intercellular adhesion molecule 1): ISO PMID:20495289
- Pcsk1 (proprotein convertase subtilisin/kexin type 1): ISO PMID:17131142; ISO PMID:7883951
- Shc1 (src homology 2 domain-containing transforming protein C1): susceptibility, IAGP PMID:17360381
- Mmp9 (matrix metallopeptidase 9): ISO PMID:17272778
- Il7 (interleukin 7): ISO from CTD PMID:20376352
- Prkcb (protein kinase C, beta): ISO PMID:15616014; ISO from CTD PMID:17443133
- Hp (haptoglobin): ISO PMID:3690840
- Nus1 (NUS1 dehydrodolichyl diphosphate synthase subunit): ISO from CTD PMID:33812996
- Grk2 (G protein-coupled receptor kinase 2): ISO PMID:16478977

Further genes annotated to more specific terms (48):
Adipor2, Agt, Agtr1a, Ahr, Apoc3, Ccl5, Cd36, Cnr1, Coq2, Cubn, Cyp1b1, Dusp1, Ech1, Frk, Glrx5, Gpx4, H2-Aa, Igf1r, Ikbkb, Jak2, Lamtor5, Metrnl, Mir125a, Mir34a, mt-Atp6,
mt-Tl1, Neil1, Nono, Nr1h4, Nr5a2, Pax6, Pik3r1, Plac8, Plekhs1, Prdx3, Prkaa1, Prkaa2, Rapgef3, Rarres2, Scd1, Sirt1, Slc12a2, Slc27a1, Sqstm1, Tlr4, Tmem70, Wfs1, Xbp1

Identifier: DOID:4195
Synonyms: Hyperglycemias; Postprandial Hyperglycemia; Postprandial Hyperglycemias
Parent terms: is a glucose metabolism disease
Child terms with annotated genes: glucose intolerance (67); Childhood-Onset Spasticity with Hyperglycinemia (1)
